Relations of Homo sapiens XYLT2 in MSigDB transcription factor motif sets, through Pathway Commons

XYLT2 has its expression controlled by ESRRA; LHX3; MAX; MAZ; MECOM; MYC; PDX1; POU2F1; POU3F2; PRRX2; SP1; SREBF1; VSX1; ZBTB14; ZEB1.